Gene list: GOBP_NUCLEAR_TRANSPORT
Species: Mus musculus
Database: MSigDB 2026.2.Mm, GO biological process
Description: nuclear transport
Exact source: GO:0051169

Members (370):
1700009N14Rik, 1700017N19Rik, Aaas, Abra, Adar, Agap3, Agt, Agtr2, Ahctf1, Ahcyl1, Akap1, Akap13, Akap5, Akap8l, Akirin2, Akt1, Alkbh5, Alyref, Alyref2, Alyreffm1, Alyreffm10, Alyreffm3, Angpt1, Ankle1, Ankrd54,
Anp32a, Anp32b, Apod, Appl1, Appl2, Atf2, Atxn1, Axin1, Bag3, Bard1, Bcl3, Bmal1, Bmp4, Brca1, Bud23, Cabp1, Calr, Camk1, Camk4, Casc3, Cchcr1, Cd36, Cdan1, Cdh1, Cdk1,
Cdk5, Cdkn1a, Cdkn1b, Cdkn2a, Cfl1, Chchd4, Chp1, Chp2, Chtop, Cited1, Cpsf6, Cry2, Cse1l, Csprs, Ctdspl2, Cwh43, Ddx19a, Ddx25, Ddx39a, Ddx39b, Ddx5, Ddx56, Desi1, Dhx9, Dmap1,
Drd1, Dyrk1a, E2f3, Ect2, Efcab7, Egr2, Ei24, Eif4a3, Eif4a3l1, Eif4a3l2, Eif4e, Eif4enif1, Eif6, Elavl1, Emd, Eny2, Ep300, Epm2a, Fam170a, Fam53a, Fam53b, Fam53c, Fam76b, Fbxo22, Fchsd1,
Fermt1, Fgf9, Flna, Fmr1, Frat1, Frat2, Fyttd1, Gas6, Gbp4, Gckr, Gle1, Gli3, Gm49336, Gper1, Gpn1, Gpn3, Gsk3b, Hcls1, Hdac3, Heatr3, Hhex, Hikeshi, Hm629797, Hnf4a, Hnrnpa1,
Hnrnpa2b1, Hsp90aa1, Hsp90ab1, Hspa12a, Hspa8, Hspa9, Hyal2, Ier3, Ifi27, Ifng, Il33, Il6, Ing1, Inpp4b, Insig1, Insig2, Ipo11, Ipo13, Ipo4, Ipo5, Ipo7, Ipo8, Ipo9, Iws1, Jak2,
Jup, Kcnq2, Kcnq3, Khdrbs1, Kpna1, Kpna2, Kpna3, Kpna4, Kpna6, Kpna7, Kpnb1, Lep, Lmna, Lrrk2, Lsg1, Ltv1, Lzts2, Magoh, Magohb, Malt1, Mapk1, Mapk14, Mavs, Mbtps1, Mbtps2,
Mcm3ap, Mdfic, Mdm2, Med1, Mettl14, Mettl3, Mllt6, Mlx, Mlxip, Mmp12, Ncbp1, Ncbp2, Ncbp3, Ndc1, Nedd4, Nemf, Neurod1, Nf1, Nfatc3, Nfkbia, Nmd3, Nolc1, Nop9, Nos3, Notch1,
Npm1, Nr4a1, Nrde2, Nsun2, Nup107, Nup133, Nup153, Nup155, Nup160, Nup188, Nup205, Nup210, Nup214, Nup35, Nup37, Nup42, Nup43, Nup50, Nup54, Nup62, Nup62cl, Nup85, Nup88, Nup93, Nup98,
Nutf2, Nxf1, Nxf2, Nxf3, Nxf7, Nxt1, Nxt2, Pabpn1, Park7, Pcid2, Pck1, Peg12, Phax, Phb2, Phip, Pik3r1, Pik3r2, Pkd1, Pkia, Pkig, Pml, Pola2, Poldip3, Pom121, Pom121l2,
Ppm1a, Ppp1cc, Ppp1r12a, Ppp3ca, Ppp3r1, Prickle1, Prkaca, Prkcd, Prkcq, Prkd1, Prpf4b, Psen1, Ptgs2, Ptpn11, Ptpn14, Ptpn22, Ptpn5, Pttg1ip, Pttg1ip2, Rab23, Rae1, Ran, Ranbp1, Ranbp17, Ranbp2,
Ranbp3, Ranbp3l, Ranbp6, Rangap1, Rangrf, Rapgef3, Rasl2-9, Rbm10, Rbm15b, Rbm22, Rbm33, Rbm4, Rbm8a, Rgs14, Riok2, Rita1, Rpain, Rps15, Rsrc1, Sarnp, Sdad1, Sec13, Seh1l, Sem1, Setd2,
Sfn, Shh, Sirt6, Sirt7, Six2, Six3, Smo, Smurf1, Snupn, Sp100, Spg11, Sprn, Sqstm1, Srsf3, Ssb, Stat3, Stk3, Stk4, Strada, Stradb, Sumo1, Syk, Tardbp, Tbk1, Tek,
Tert, Tgfb1, Tgs1, Thoc1, Thoc2, Thoc2l, Thoc3, Thoc5, Thoc6, Thoc7, Tmco6, Tmem53, Tnfrsf1a, Tnpo1, Tnpo2, Tnpo3, Tpr, Traf3ip2, Trim28, Trp53, Tsc2, Txn1, Txnip, Uaca, Ube2i,
Ubr5, Ufm1, Uhmk1, Wipf1, Wnk1, Xbp1, Xpo1, Xpo4, Xpo5, Xpo6, Xpo7, Xpot, Ythdc1, Ywhab, Ywhae, Zc3h11a, Zc3h12a, Zfp384, Zic1, Zpr1
